Organism: Xenopus laevis
Source: Gene Ontology annotations
Aspect: biological process
Evidence codes: IEA electronic annotation; IMP mutant phenotype

Genes annotated directly (1):
- mcmbp.L (minichromosome maintenance complex binding protein L homeolog): acts upstream of or within, IMP (happens during mitotic S phase) PMID:21196493

Genes annotated directly: acts upstream of or within, IEA (6):
gins4.L, orc6.L, wdhd1.L, pole2.L, polq.L, helb.L

Further genes annotated to more specific terms (47):
- carm1.S (coactivator associated arginine methyltransferase 1 S homeolog)
- cdc45.L (cell division cycle 45 L homeolog)
- cdc45.S (cell division cycle 45 S homeolog)
- cdc6.L (cell division cycle 6 L homeolog)
- cdc6.S (cell division cycle 6 S homeolog)
- cdt1.L
- cdt1.S
- cenps.L (centromere protein S L homeolog)
- dna2.S
- donson.L (downstream neighbor of SON L homeolog)
- gmnc.S (geminin coiled-coil domain containing S homeolog)
- mcm10.L
- mcm2.L (minichromosome maintenance complex component 2 L homeolog)
- mcm2.S (minichromosome maintenance complex component 2 S homeolog)
- mcm3.L (minichromosome maintenance complex component 3 L homeolog)
- mcm4.L (minichromosome maintenance complex component 4 L homeolog)
- mcm4.S (minichromosome maintenance complex component 4 S homeolog)
- mcm5.L (minichromosome maintenance complex component 5 L homeolog)
- mcm5.S (minichromosome maintenance complex component 5 S homeolog)
- mcm6.2.L (minichromosome maintenance complex component 6 gene 2 L homeolog)
- mcm6.L (minichromosome maintenance complex component 6 L homeolog)
- mcm6.S (minichromosome maintenance complex component 6 S homeolog)
- mcm7.L (minichromosome maintenance complex component 7 L homeolog)
- mcm7.S (minichromosome maintenance complex component 7 S homeolog)
- mms22l.L (MMS22 like, DNA repair protein L homeolog)
- mre11.L (MRE11 homolog, double strand break repair nuclease L homeolog)
- mus81.L (MUS81 structure-specific endonuclease subunit L homeolog)
- nbn.L (nibrin L homeolog)
- parp1.L (poly(ADP-ribose) polymerase 1 L homeolog)
- pola1.S (polymerase (DNA directed), alpha 1, catalytic subunit S homeolog)
- polg.L (polymerase (DNA) gamma, catalytic subunit L homeolog)
- polg2.L (polymerase (DNA directed), gamma 2, accessory subunit L homeolog)
- prim1.S (DNA primase subunit 1 S homeolog)
- prim2.S (DNA primase subunit 2 S homeolog)
- rad50.L (RAD50 homolog, double strand break repair protein L homeolog)
- rad50.S (RAD50 homolog, double strand break repair protein S homeolog)
- rad51.L (RAD51 recombinase L homeolog)
- rad51.S (RAD51 recombinase S homeolog)
- recql4.L (RecQ helicase-like 4 L homeolog)
- rfc3.L
- rrm1.L (ribonucleotide reductase M1 L homeolog)
- samhd1.L (SAM domain and HD domain 1 L homeolog)
- tipin.L (timeless interacting protein L homeolog)
- tipin.S (timeless interacting protein S homeolog)
- topbp1.L (DNA topoisomerase II binding protein 1 L homeolog)
- twnk.L (twinkle mtDNA helicase L homeolog)
- zmcm3.L

GO term: DNA-templated DNA replication
A DNA replication process that uses parental DNA as a template for the DNA-dependent DNA polymerases that synthesize the new strands.
Identifier: GO:0006261
Synonyms: DNA-dependent DNA replication
Parent terms: is a DNA replication
Child terms with annotated genes: mitochondrial DNA replication (5); DNA replication, synthesis of primer (3); DNA replication initiation (24); DNA strand elongation involved in DNA replication (3); cell cycle DNA replication (15); DNA-templated DNA replication maintenance of fidelity (15)
